Disease: autosomal recessive progressive external ophthalmoplegia with mitochondrial DNA deletions 5
Species: Xenopus laevis
Database: Alliance of Genome Resources disease annotations
Description: A chronic progressive external ophthalmoplegia that has material basis in homozygous or compound heterozygous mutation in the TOP3A gene on chromosome 17p11.2.
Identifier: DOID:0111524
Synonyms: PEOB5; progressive external ophthalmoplegia, autosomal recessive 5
Parent terms: is a Progressive External Ophthalmoplegia with Mitochondrial DNA Deletions, Autosomal Recessive
Evidence codes: IEA electronic annotation

Associated genes (1):
- top3a.L (DNA topoisomerase III alpha L homeolog): implicated via orthology, IEA based on TOP3A (Hsa)
